Structure: extrahepatic bile duct epithelium
Species: Mus musculus
Database: Alliance of Genome Resources curated wild-type expression
Identifier: EMAPA:36839
Parent terms: is a bile duct epithelium; part of extrahepatic bile duct
Aspect: anatomical structure

Genes expressed here (2):
- Hhex (hematopoietically expressed homeobox): (TS23, immunohistochemistry) PMID:17580084; (TS17, immunohistochemistry) PMID:17580084
- Sox9 (SRY (sex determining region Y)-box 9): (TS20, immunohistochemistry) PMID:30884041
